# Proteins with Altered Expression in Polycystic Ovary Syndrome

Organism: Homo sapiens
Source: Enrichr library Elsevier Pathway Collection
Set type: genes taking part in a curated pathway
Resource: http://www.transgene.ru/disease-pathways/

Genes (20):
AMH BMP15 CYP17A1 CYP19A1 FST GDF9 GNRH1 HSD3B2 IGF1 IGF1R IGF2 IGFBP1 INS LDLR LHCGR NR5A1 RBP4 SHBG SRD5A1 STAR
